# CASZ1 (castor zinc finger 1)

Organism: Homo sapiens
Source: ChEA3 tissue library, circulatory
Content: genes co-expressed with the factor in samples of this tissue

Co-expressed genes (300):
USP2, PIP5K1B, OBSCN, GALNT17, RBPMS2, SRL, TNNT2, MYBPC3, MYH7, SORBS1, RP11-56H7.2, WNK2, ACTN2, RP11-203L2.3, CTNND2, RYR2, FABP3, CTNNA3, KCNQ1, NMRK2, KLHL31, TCAP, SMPX, SPTB, DES,
COBL, CYP2J2, RBFOX1, GPR17, CKMT2, RP11-30P21.2, PDZD2, MYOZ2, PKP2, ADPRHL1, TRIM54, KIF1A, HRC, TMOD1, SLC5A1, PTP4A3, TRIM63, MYL3, IGSF9B, MYL2, ATP1A3, SLC8A1, PPP1R9A, MICAL3, BMPR1AP1,
C14orf180, POPDC2, ADCY5, UNC45B, MLIP, C10orf71, SLC25A4, PRSS42P, MTND1P21, NPY6RP, ESRRG, PPARGC1B, MB, APOBEC2, NEBL, CASQ2, COQ8A, PRKAA2, CACNB2, B4GALNT3, ITGA9, MYOM1, CH17-472G23.4, QRFPR, COX6A2,
CKM, MYH14, SLC27A6, SORBS2, SLC4A3, NDRG2, AKAP13, KCNH2, USP13, CCDC141, FITM2, ABRA, CPEB4, AKAP19, LARGE1, TNNC1, RP11-693N9.1, MCF2L, PRSS50, TNNI3K, RBM24, DMD, TACC2, FHIP1A, RETREG1,
LDB3, PDE4DIP, SPHKAP, TRDN, TNNI3, PGAM2, PPARGC1A, RPL3L, LMOD2, TBX20, STOX2, CPT1B, PLCXD3, DPY19L2, LRRC2, ZNF750, PPP1R3A, ASB11, CACNA1C, ACOT11, PRSS44P, CDK18, PLN, TTN, HSPB7,
PFKFB2, MESTP1, CDIN1, EGF, PPM1L, RBM20, MYOT, MPPED2, GKAP1, MYO18B, AF121897.4, CMYA5, PAIP2B, NRAP, ANO5, DCUN1D2, DPY19L2P1, RP11-1081M5.3, SLC2A4, RRAGD, F8, FILIP1, TRIM55, PCDH20, HFM1,
RP11-415I12.2, FAM151A, HSPB3, CRYAB, TPO, MTUS2, ST8SIA5, TXLNB, MYOM2, FBXO40, LRRTM3, L3MBTL4, CERS6, RORC, CSNK1A1P1, PRSS45P, RNF150, YBX2, KRT8P24, TLCD4, KRABD3, ADHFE1, POPDC1, CBX7, MYOM3,
ART3, PLIN5, CSRP3, ACTC1, JPH2, TATDN2P1, FXYD2, KLHL24, MEF2A, PDE7A, ATP2A2, HAND1, ACE2, SCN5A, JPH1, CTB-50L17.14, TESC, MITF, CECR7, ZNF106, LRRC39, STYXL2, BCO2, TATDN2P3, RPL7P3,
MPP3, RPL5P14, DNM1P51, RHEBP3, PRDM16, LARP7P4, RP11-65E10.1, KBTBD12, LPL, NKX2-5, RAB3IP, MYH7B, PER1, RGS6, SLC25A27, TNNI1, DPP3P2, RP11-96A1.4, HIPK3, BMP5, NANOGP4, GPD1L, CSPG4P12, MYZAP, MSI2,
KCNIP2, KIF21A, DHRS7C, ATP8A2P2, USP54, ABCC5, BMP7, WI2-1896O14.1, PPP1R1A, CFL1P3, ERBB4, C8orf34, RP11-108A14.2, RAP1GAP2, RP11-18B3.2, GNG7, MYPN, ACSS1, GABRA4, GJA3, RP1-206D15.5, SYNM, KLHL40, SOX10, ARHGAP5,
PLEKHA7, RP11-119H12.3, APOD, PDE3A, QKI, RPL7L1P10, TSPOAP1, HHATL, RP4-597J3.1, CRY2, SLC26A9, UBE2L2, FPGT-TNNI3K, RP11-174O3.3, RP11-541H12.1, MROH5, DOK7, UBR3, HEYL, PARM1, DUSP26, PLCB4, PLEKHG3, SYDE2, VXN,
ZNF91, ATP1A2, LARP4P, DTNA, PPP1R12B, RNF115, GLP1R, ASB10, WNK1, AKAP1, FHOD3, PRODH, MLYCD, DIPK1C, CLIC5, HIF3A, RP11-315D13.1, AKAP6, MAOB, TMEM116, CAV3, KLF15, RP11-648L3.1, ALPK3, DPF3
